microRNA set: Cdx2
Species: Mus musculus
Database: miEAA, TransmiR Transcription factors precursor

microRNAs (6):
- mmu-mir-101c
- mmu-mir-196b
- mmu-mir-615
- mmu-mir-6236
- mmu-mir-6397
- mmu-mir-6411
